negative regulation of vascular endothelial growth factor receptor signaling pathway
Rattus norvegicus, Gene Ontology annotations

Any process that stops, prevents, or reduces the frequency, rate or extent of vascular endothelial growth factor receptor signaling pathway activity.

Identifier: GO:0030948
Synonyms: down regulation of vascular endothelial growth factor receptor signaling pathway; down-regulation of vascular endothelial growth factor receptor signaling pathway; downregulation of vascular endothelial growth factor receptor signaling pathway; negative regulation of vascular endothelial growth factor receptor signalling pathway; negative regulation of VEGF receptor signaling pathway; negative regulation of VEGF receptor signalling pathway
Parent terms: is a negative regulation of signal transduction; is a regulation of vascular endothelial growth factor receptor signaling pathway; is a negative regulation of cellular response to growth factor stimulus
Regulates: negatively regulates vascular endothelial growth factor receptor signaling pathway
Aspect: biological process
Evidence codes: IDA direct assay; IEA electronic annotation; ISO sequence orthology; ISS sequence or structural similarity

Genes annotated directly (8):
- Nedd4 (NEDD4 E3 ubiquitin protein ligase): involved in, ISS; ISO
- Hhex (hematopoietically expressed homeobox): involved in, IDA PMID:15016828; IEA; ISO
- Mir200c (microRNA 200c): acts upstream of, ISO
- Hgs (hepatocyte growth factor-regulated tyrosine kinase substrate): involved in, ISO
- Cnmd (chondromodulin): acts upstream of or within, ISO
- Dab2ip (DAB2 interacting protein): involved in, ISS; ISO
- Cadm4 (cell adhesion molecule 4): involved in, ISS; ISO
- Epn2 (epsin 2): involved in, ISO

Genes annotated directly: involved in, IEA; ISO (4):
Ptpn1, Emilin1, Mmrn2, Pdcd6
